GO term: regulation of bipolar cell growth
Species: Saccharomyces cerevisiae S288C
Database: Gene Ontology annotations
Description: Any process that modulates the frequency, rate or extent of bipolar cell growth, polarized growth from both ends of a cell.
Identifier: GO:0051516
Parent terms: is a regulation of unidimensional cell growth
Regulates: regulates bipolar cell growth
Aspect: biological process
Evidence codes: ISS sequence or structural similarity

Genes annotated directly (1):
- VIP1 (inositol polyphosphate kinase VIP1): involved in, ISS
